# PMC2809500__F4

Organism: Homo sapiens
Source: Harmonizome dataset PFOCR Pathway Figure Associations 2024
Set type: pathway
Association: protein-pathway associations extracted from figures in published literature
Measurement: association by literature curation

Proteins upregulated during time course analysis in lung or bronchoalveolar lavage fluid (BAL) following intra tracheal instillation of 20 µg carbon nanopaticles (CNP) (Pathway Figure Optical Character Recognition, )

Genes (9):
APCS CCL1 CRP CSF1 EDN1 FGA IL18 THPO VWF

Study: PMC2809500
Link: https://pfocr.wikipathways.org/figures/PMC2809500__F4.html
